# tRNA (m7G46) methyltransferase complex

Organism: Rattus norvegicus
Source: Gene Ontology annotations
Aspect: cellular component
Evidence codes: IEA electronic annotation; ISO sequence orthology

A protein complex involved in the catalysis of the formation of the modified nucleotide 7-methylguanine (at position 46 in certain tRNAs, such as tRNA(phe) and tRNA(met). In yeast, it is a heterotetramer of two subunits, Trm8 (catalytic) and Trm82 (WD repeat).

Genes annotated directly (2):
- Mettl1 (methyltransferase 1, tRNA methylguanosine): part of, IEA; ISO
- Wdr4 (WDR4 tRNA N7-guanosine methyltransferase non-catalytic subunit): part of, IEA; ISO

Identifier: GO:0106143
Synonyms: Trm8-Trm82 complex; tRNA (m7G46) methyltransferase; tRNA m7G methylation complex
Parent terms: is a tRNA methyltransferase complex
